Organism: Homo sapiens
Source: DisGeNET, all sources
Class: Disease or Syndrome

Score below 0.1, mostly text-mined (10):
- AVPR2 (arginine vasopressin receptor 2)
- DFFA (DNA fragmentation factor subunit alpha)
- DFFB (DNA fragmentation factor subunit beta)
- KRAS (KRas proto-oncogene, GTPase)
- MLH1 (mutL homolog 1)
- MSH2 (mutS homolog 2)
- PKM (pyruvate kinase M1/2)
- PTEN (phosphatase and tensin homolog)
- MIR146A (microRNA 146a)
- MIR1260B (microRNA 1260b)

Disease: Benign endometrial hyperplasia
UMLS: C2712711
